Organism: Saccharomyces cerevisiae S288C
Source: Gene Ontology annotations
Aspect: cellular component
Evidence codes: IBA biological aspect of ancestor; IDA direct assay; IEA electronic annotation

Genes annotated directly (6):
- MIC10 (Mic10p): is active in, IDA PMID:35081352 | located in, IDA PMID:22009199
- MIC12 (Mic12p): located in, IDA PMID:22009199; IEA
- MIC19 (Mic19p): located in, IDA PMID:22009199
- MIC26 (Mic26p): is active in, IBA | located in, IDA PMID:22009199
- MIC27 (Mic27p): located in, IDA PMID:22009199
- MIC60 (Mic60p): located in, IDA PMID:22009199

Complexes and other annotated entities (1):
- MICOS mitochondrial contact site and cristae organizing system complex: located in, IDA PMID:22009199

GO term: mitochondrial crista junction
A tubular structure of relatively uniform size that connects a mitochondrial crista to the mitochondrial inner boundary membrane.
Identifier: GO:0044284
Synonyms: crista junction; cristae junction
Parent terms: is a organelle membrane contact site; part of mitochondrial inner membrane
